PIGO
Homo sapiens, miEAA, miRTarBase mature

microRNAs (100):
hsa-miR-106b-5p, hsa-miR-1200, hsa-miR-1207-3p, hsa-miR-122-5p, hsa-miR-1227-3p, hsa-miR-1227-5p, hsa-miR-125a-3p, hsa-miR-128-1-5p, hsa-miR-128-2-5p, hsa-miR-143-5p, hsa-miR-17-5p, hsa-miR-1976, hsa-miR-20a-5p, hsa-miR-20b-5p, hsa-miR-212-5p, hsa-miR-224-5p, hsa-miR-25-5p, hsa-miR-27a-3p, hsa-miR-27b-3p, hsa-miR-302a-3p, hsa-miR-302b-3p, hsa-miR-302c-3p, hsa-miR-302d-3p, hsa-miR-302e, hsa-miR-3135b,
hsa-miR-33b-3p, hsa-miR-3652, hsa-miR-3663-5p, hsa-miR-371a-3p, hsa-miR-371a-5p, hsa-miR-371b-3p, hsa-miR-371b-5p, hsa-miR-372-3p, hsa-miR-372-5p, hsa-miR-373-3p, hsa-miR-373-5p, hsa-miR-377-5p, hsa-miR-378a-5p, hsa-miR-3934-5p, hsa-miR-412-3p, hsa-miR-4252, hsa-miR-4279, hsa-miR-4324, hsa-miR-4423-5p, hsa-miR-4430, hsa-miR-4537, hsa-miR-455-3p, hsa-miR-4640-3p, hsa-miR-4695-5p, hsa-miR-4722-3p,
hsa-miR-4731-5p, hsa-miR-4781-3p, hsa-miR-504-3p, hsa-miR-5089-5p, hsa-miR-512-3p, hsa-miR-513a-5p, hsa-miR-515-3p, hsa-miR-519d-3p, hsa-miR-519e-3p, hsa-miR-520a-3p, hsa-miR-520b-3p, hsa-miR-520c-3p, hsa-miR-520d-3p, hsa-miR-520e-3p, hsa-miR-544b, hsa-miR-552-3p, hsa-miR-5589-5p, hsa-miR-5693, hsa-miR-5698, hsa-miR-6086, hsa-miR-6131, hsa-miR-616-5p, hsa-miR-619-5p, hsa-miR-640, hsa-miR-6499-3p,
hsa-miR-6501-5p, hsa-miR-6506-5p, hsa-miR-6516-5p, hsa-miR-658, hsa-miR-660-3p, hsa-miR-665, hsa-miR-6727-3p, hsa-miR-6747-3p, hsa-miR-6754-3p, hsa-miR-6762-5p, hsa-miR-6790-3p, hsa-miR-6791-3p, hsa-miR-6802-3p, hsa-miR-6821-3p, hsa-miR-6829-3p, hsa-miR-6840-3p, hsa-miR-6843-3p, hsa-miR-6845-5p, hsa-miR-6848-3p, hsa-miR-6869-5p, hsa-miR-744-3p, hsa-miR-764, hsa-miR-8057, hsa-miR-92b-3p, hsa-miR-93-5p
